Organism: Canis lupus familiaris
Source: Gene Ontology annotations
Aspect: molecular function
Evidence codes: IEA electronic annotation; ISS sequence or structural similarity

Genes annotated directly (1):
- PPP1CB (protein phosphatase 1 catalytic subunit beta): enables, IEA; ISS

GO term: myosin-light-chain-phosphatase activity
Catalysis of the reaction: myosin light-chain phosphate + H2O = myosin light chain + phosphate.
Identifier: GO:0050115
Synonyms: [Myosin light-chain]-phosphatase activity
Parent terms: is a phosphoprotein phosphatase activity
